Organism: Homo sapiens
Source: Harmonizome dataset HPO Gene-Disease Associations
Set type: phenotype
Association: gene-phenotype associations by mapping disease genes to disease phenotypes
Measurement: association by data aggregation

Genes (7):
- KCTD1 (potassium channel tetramerization domain containing 1)
- MSX1 (msh homeobox 1)
- OFD1 (OFD1 centriole and centriolar satellite protein)
- RAB23 (RAB23, member RAS oncogene family)
- RECQL4 (RecQ like helicase 4)
- UBR1 (ubiquitin protein ligase E3 component n-recognin 1)
- WNT10A (Wnt family member 10A)

Gene set: abnormal number of permanent teeth
The presence of an altered number of of permanent teeth. (Human Phenotype Ontology, HP_0011044)
Link: http://compbio.charite.de/hpoweb/showterm?id=HP:0011044
